# oxoglutarate:malate antiporter activity

Organism: Caenorhabditis elegans
Source: Gene Ontology annotations
Aspect: molecular function
Evidence codes: ISS sequence or structural similarity

Enables the transfer of a solute or solutes from one side of a membrane to the other according to the reaction: oxoglutarate(out) + malate(in) = oxoglutarate(in) + malate(out).

Genes annotated directly (1):
- misc-1 (Mitochondrial 2-oxoglutarate/malate carrier protein): enables, ISS

Identifier: GO:0015367
Synonyms: 2-oxoglutarate/malate carrier protein
Parent terms: is a alpha-ketoglutarate transmembrane transporter activity; is a malate transmembrane transporter activity; is a antiporter activity
